Organism: Candida parapsilosis CDC317
Source: Gene Ontology annotations
Aspect: biological process
Evidence codes: IEA electronic annotation

Genes annotated directly (2):
- URA1 (dihydroorotate dehydrogenase): acts upstream of or within, IEA
- URA3 (orotidine-5'-phosphate decarboxylase): acts upstream of or within, IEA

GO term: 'de novo' UMP biosynthetic process
The chemical reactions and pathways resulting in the formation of UMP, uridine monophosphate, starting with the synthesis of (S)-dihydroorotate from bicarbonate; UMP biosynthesis may either occur via reduction by quinone, NAD+ or oxygen.
Identifier: GO:0044205
Synonyms: 'de novo' UMP biosynthesis
Parent terms: is a UMP biosynthetic process
